microRNA set: MT-RNR1
Species: Homo sapiens
Database: miEAA, NPInter precursor

microRNAs (3):
hsa-mir-222, hsa-mir-137, hsa-mir-6807
